Vaccine Potency
Homo sapiens, Enrichr library PhenGenI Association 2021

Set type: genes mapped to variants associated with a trait
Resource: https://www.ncbi.nlm.nih.gov/gap/phegeni

Genes (210):
LINC02877, CRP, PDYN, CTAGE13P, RAP2B, CDC42, C2, TENM1, NLRP13, TENM2, GPN3P1, HLA-DPB1, GREM2, PITX1-AS1, SRSF10P1, LPP, TSN, DNAAF10, SUMF1, COL28A1, UBE3A, RPL6P22, BLK, CYP2C8, LINC01019,
DNAH3, ESM1, EIF4HP1, RPL9P23, PCBP3, DAB1, FTLP4, TXNP5, SPIRE1, MIR4268, PHEX, SPTLC1P2, TZMP1, ZNF732, TMEM215, LINC00608, XKR4, UBDP1, LARGE-AS1, HPVC1, MTND4P3, RNASE9, HNRNPKP3, MEX3C, STIMATE-MUSTN1,
HLA-DRA, EIF4EP2, ELL2P4, RPL7AP56, UNC13C, MIR4719, HSP90AB7P, NLRP8, LINC00381, RNY4P16, ATP5MC2P2, PRR16, CAMKMT, CDK8, ZNF827, ATP10A, RNA5SP73, MECOM, CNTNAP5, SMAD4, RNA5SP171, COL1A2, ASTN2, HLA-DRB1, PYDC2,
LDHAP3, BTNL2, NGFR, ADORA2B, THEMIS, RPS11P4, ATP8A1, RPL6P18, RPS3AP9, ECSCR, ABHD17C, GRIN2B, PDE4D, RPL23AP12, SNX18, SUPV3L1, DNAH9, ITIH3, FABP5P10, LINC00339, GPR158, ZBTB12, PTCHD1, TET2, RPSAP64,
RPL7P2, ITIH4, CNTN5, IRX1, HMGB1P32, PCDH8, CYP2C59P, NR2F2-AS1, GFRA3, LTBP1, GTF3AP6, RFT1, NDUFB6, AGBL3, DCHS2, CNTRL, KIF6, DAGLA, BCAS3, HNRNPA1P57, SLC15A1, RPL18P1, LOC440602, DIP2C, DYNC1I1,
FAM8A3P, STMND1, LDHBP3, RPL18P8, LINC02914, RASAL2, MAMLD1, IL5RA, RNA5SP231, C6orf58, STING1, XRCC6P5, TIMELESS, RAB6B, HLA-DQA2, MTHFD2L, CACNA2D3, AHI1-DT, SLC19A1, GOLGA3, IRAK4, MAS1LP1, ZHX2, PPA2, MTCO3P1,
UBE2D2, RBM24, FGF12, PUS7L, STK35, DUSP26, LINC00709, PTPRD, CYMP, FRMD1, SGK1, ISX, DAPK1, LINC00486, COL4A4, FKBP6, MIR5580, LINC00924, RUNX1, MKX, RPL35P4, SLC4A5, MON1B, SLC6A20, PCBP2P3,
CXorf51B, PRKCQ, BCO2, KCND3, RPL27P2, ELAC1, EPHA4, RND3, RPS26P2, CSMD1, TMTC2, MEIS3P1, RPS3AP46, OLFM4, BCR, RAB14, SPSB1, ARHGAP10, RAB10, SLC19A4P, SETP1, LINC01550, LINC01446, MNAT1, TOMM20,
SNRPEP8, VENTXP5, PHB1P14, METTL25, HLA-DQA1, CRBN, PCDH15, MTND4P20, EPGN, KCND2
